Gene set: HDAC1 K562 hg19
Species: Homo sapiens
Database: Enrichr library ENCODE TF ChIP-seq 2015
Set type: target genes near binding peaks of a transcription factor in ChIP experiments
Resource: http://genome.ucsc.edu/ENCODE/downloads.html

Genes (2000):
PTPRC, GSEC, APOBEC3H, ALG5, ZNF408, CNOT8, PPP4R3B, OR4N3P, PCP2, MRGPRX1, GGA2, NEK10, CDC23, LOC399815, SPATA6, STX4, ALG14, LOC148189, TGM5, PALB2, LMCD1, MRPL27, ZNF474, RPS6KC1, SNHG5,
ZNF229, NARS2, LYSET, RFC5, CDKL3, AGO1, VPS50, PDK3, GADD45B, ZNF555, STARD4, PIF1, PPBP, EEF1AKMT2, MICALL1, MUC20, C19orf73, LOC100507250, MIR4723, CHDH, ZSCAN25, SNORA10, GSTM2, RPL32P3, MIR1289-2,
MIR4726, GAB1, TBC1D4, MT1G, BOK-AS1, PARD6B, CEP20, RALGAPA1, C10orf88, DYNLT3, NCKAP5L, EAF2, STOML2, TESMIN, DHRS12, CCDC7, PRR29, DMWD, SWSAP1, DAD1, HEXA-AS1, ATRIP, WDR45, ISCA1, ZNF528,
CCDC9, LMBRD2, ZMYND19, NUCB2, ATG4A, C5AR1, EIF5A, DMXL2, ALAD, DNAAF9, KLHL36, GON7, CELA2A, PSRC1, ATG12, SNORD27, TPGS1, LOC100124692, ZNF329, MRPS12, MGC12916, GOLGA5, TROAP, CHD8, WDR37,
MIR378E, CEP131, TEN1-CDK3, SNX8, SLC9A2, DEFA6, ZBTB35, HSPA13, BICD2, GET3, DAPL1, AMOT, SDHAF4, PSMA6, FRMPD1, QRICH2, TUBB1, CFAP144, RECQL4, ITGAM, GYS1, B4GALT5, DVL2, ANXA7, USP25,
NDUFS7, VPS4B, NUP93, HAUS2, SUCLG2, SNAPC5, AUNIP, PEX1, DPY30, KAT2A, LOC283033, EMC8, DOCK11, FOXRED1, LOC283922, ZNF527, KIAA0753, AMZ2, N4BP2, TBC1D25, PRR13, CHMP4C, CD99P1, GGA1, LOC100499484,
ZNF563, ODAPH, GINS1, RBMS2, PSMA4, EFNA1, RBM42, NUP107, DHDH, SLC9A8, MUTYH, FANCD2, SPACA9, HJV, SLC25A4, ZNF764, TDG, PPP1R26, POLD2, DEPDC5, PPM1D, TMEM202, SNX21, PMM2, ING4,
SETD7, RASSF3, FCSK, RALGPS2, ALKBH2, COMMD2, NRXN2, UBE2E2, MMP28, CEBPA, MIR4706, ONECUT3, DEPDC1B, FPGT-TNNI3K, TM7SF3, WASHC2C, HIBADH, TRMT1L, CYTIP, AGL, CEP290, AK9, RNF123, TMEM221, POP1,
TTC7B, CYP4V2, XRCC4, LOC100507300, C9orf153, NDUFA10, DDX42, FAM241B, MIR181B2, ZNF271P, CRIP3, LYPLA2, GOLIM4, ZSWIM6, PPWD1, PARK7, TMEM39A, ATP2A3, CDYL, YY1AP1, RABGEF1, LOC100129361, VTA1, NUP153, MGAT5B,
TIPE1, PFDN1, ZNF217, NDUFA2, AIMP2, COX17, INTS15, DHX36, MED6, SNORD18A, PTGER4, MTF1, STOML1, SPATA2, FPGT, HBA1, FZD7, SNRPB2, HNRNPA1L2, MMAA, MIR4256, PICK1, DZIP3, USP39, CISD2,
TPH2, ZNF70, LOC645513, CD33, ZNF438, ZFC3H1, TCEAL9, FAHD2A, LOC100506305, LIG1, CCDC137, ZNF250, RBBP7, ZC2HC1C, DET1, TIMM22, CHTF8, TST, UNC93B1, PLOD3, DNAI7, MPI, C3orf52, MIR3661, OCRL,
MEA1, CEP44, MRPS27, GPX8, KIAA1328, CDC42EP3, YIPF2, KIAA1958, TRAK2, LRTOMT, ABCG4, CERS1, NT5C3A, JUN, CMTM7, RCL1, CYP46A1, SPHK2, LOC100292680, PCARE, CNOT6L, CDC25C, AP1AR, KIF26B, DBNL,
AGFG2, USP42, PLEKHG6, LOC729234, FAM199X, SLC2A12, TSC1, DNAJC10, WASHC5, SYVN1, REEP3, MACO1, RBM4, MIR1468, MOB3A, HIGD2B, VCPKMT, STAM, PLCG1, ATP7A, TTI2, PSMD10, SMARCC2, LOC100302401, UBFD1,
SRPRA, LLPH, ANKRD17, TRDMT1, LGALS3, SLC46A2, MRPS21, XRRA1, LSM12, ANKRD35, ZFP62, REXO4, SUPV3L1, ZNF821, ATP2C2, CHAMP1, ATG10, PGM2L1, BEX4, LMTK3, ETF1, LOC728613, LOC100507589, ARMC6, ONECUT1,
BUD13, F2RL3, DCUN1D1, PGAM5, ZNF133, ZNF791, IFRD1, TEX11, PRICKLE1, ORMDL1, KLHL18, AFG2A, RPL4, CTSC, EXOC3, CYB561D2, PPOX, ESR2, GRAMD1A, TM4SF19, SNHG6, TMEM131, HNRNPUL2, RBM33, MYORG,
GPT2, NPPC, ZNF860, GRIK4, SLC25A46, LOC401397, KPNB1, TMEM106B, ZNF83, ARHGAP26, COTL1, THOC1, POLR2F, ZCCHC4, TUBG1, WDR31, METAP1D, TRIM6-TRIM34, APOF, TEX9, SF3A1, EXTL3, DCTN1, RAPH1, SNORD38A,
PTRHD1, SERF2, LRRC25, CCR4, STXBP5L, PTCD1, CMPK2, RSPH4A, MPZL1, SLC46A3, PHB2, LOC100127983, SMC2, YBX3, SCAMP4, TAF4, CTH, RAB22A, ATG16L2, PQBP1, OSTF1, ASIC1, FAN1, HIGD2A, APOE,
BUD23, MRPL15, TBC1D10B, CDC40, TMEM59, PRUNE1, RASA4, HECW2, TET2, DNAJA1, OTULIN, SOAT1, IRS2, MATK, MIR4737, SNX24, TMIGD2, ST3GAL4, SUGP2, AHCTF1, TRIM8, SMIM26, ACSL1, UGDH, SRRM3,
PLEKHH1, C11orf71, MIR4531, THAP5, PCK1, SF3B5, MARK2, BTBD10, RRAGC, SLC24A5, ERAP2, ATP2B3, CIMIP5, MIR4437, UBE2QL1, CCDC32, TICAM2, WDSUB1, ANKRD40, CMPK1, PIN1, LOC554206, PSMA5, RBM15, YRDC,
ST13, SNRPA, TCAIM, TRPC1, TTC9B, LOC100630923, SLBP, MOCS2, SEC24C, CYP4X1, CXCL8, PRDX5, LAMB2, SERAC1, BBS5, SPTSSA, SND1, PLEKHM1P1, ZFYVE9, DAPP1, DEDD, CDKN2AIP, CNOT2, ACO2, CDK13,
SDHAP3, ISCU, ZSCAN12, TTC39C, MNS1, STAT1, TRIAP1, DENND1B, URGCP, HNRNPUL2-BSCL2, IFT74, REEP2, GNRHR2, ATG13, IFITM3, IL9R, DDX59, CEP192, TOLLIP, PYCR1, GPATCH11, ANGPT2, CCDC180, EIF5A2, MIR132,
SUN2, OXR1, KCTD21, NOTCH2NLA, SLC35G2, TMEM71, ZSWIM3, UBR7, SAXO6, TYW3, SLC25A14, DAPK3, CDCA7L, RSU1, SLC26A5, RPGR, LENG9, OR1B1, TWSG1, PHYHIP, PLXNB3, ALS2, LRRC57, KIF14, ZNF788P,
ZNF480, CETN3, PKP1, CDC123, DPY19L4, PYROXD2, STH, ZNF665, TBC1D22A, F8, CT62, RRP36, NKIRAS1, PHKG2, LOC100507050, TMEM44, ITGB5, FTSJ1, ADK, CFAP157, TNIP2, PGS1, MICOS13, MTFR1, THRB,
VDR, HSF1, RPP25L, ALDH5A1, TUFT1, TTC29, OR1J4, LOC100287482, ZNF233, MCMDC2, PEAK3, PEX13, KIAA1217, SPATA7, LOC100133991, LLGL2, POLB, DNMT3A, CCDC28A, ERLIN1, RWDD3, SEMA4B, CDIN1, NCAM2, WDR55,
ERGIC1, E2F8, MAGEA12, ASTE1, LOC100507605, ZNF275, TMX2-CTNND1, POP5, CES4A, AK8, REEP4, DIXDC1, PCBP3, CBLB, EFL1, VPS26B, ZCCHC9, MIR2110, GNAI3, CCDC22, DYNLT1, CPA2, MED13L, FLT3LG, TMEM14B,
IL1B, KRTAP20-2, MIR4656, NDUFB5, ADAM5, NIF3L1, ARHGAP42, LOC100506874, LRRC46, MIR3650, ARHGAP36, TXN, RALGPS1, TOR1A, SNAR-G1, VCF2, RBIS, TXNDC17, PDHB, CILK1, DYNC2I2, NOP53, SAMM50, MIR1208, PKN2,
COPZ1, COPS9, GDF1, NR3C2, ZNF324B, AP1M1, IFT122, NUSAP1, CCT6B, PTPA, TTF1, UBAP2L, H2BC21, LOC100288846, CCDC70, GCC2, COPS2, INIP, TSPYL2, EDEM2, TSHZ2, LSM4, SLC26A6, NKAPD1, SLC71A3P,
M6PR, PRDM1, VRK3, KANK3, GPRC5A, EIF3B, DGKA, ZNF592, IKZF1, CA5B, MMP19, PACRGL, PLCD3, CLDN7, SMIM10L2A, VMA21, ACVR1C, SCLT1, RNF39, RPAP3, TMEM67, PIWIL4, NDUFA3, LRIF1, RABL2A,
QTMAN, MIR3918, RNASE12, SPATA42, MPHOSPH6, PIAS3, TAF2, ERP44, TBX22, NEMF, TXNDC16, NRON, FAM86HP, NDUFV3, PYGB, YTHDF1, TSEN2, CAMK4, ACTR5, SULT1A2, PILRB, ERVFRD-1, DCTN5, TRMT61B, BAG5,
DGAT2L6, MAP3K1, CEP350, SNX30, LOC100289495, DHX29, SIAH1, DTX3L, DCAKD, LXN, AASDHPPT, GCOM1, RFT1, CALCRL, TRIM59, C16orf96, LOC100505738, HMCES, ARMCX5-GPRASP2, SYCE2, IL5RA, NEUROD4, ENTPD3-AS1, POM121C, LOC220729,
TM9SF1, EXOC3-AS1, ADPRM, DTWD2, INSYN2B, TMEM143, ACTR3, LOC100131067, AP5M1, MIR645, PPFIBP1, KLC1, IGFBP7, METTL17, PCIF1, BEND6, MIR3125, WWC2, MIR181C, SRP9, TATDN1, ZNF738, PREPL, H2AZ2, CRYL1,
RABL2B, INKA2, BMP2, MCM2, ZNF322, LYST, LOC339926, PRXL2A, GTF2E1, ARMCX1, CEP162, GOLGA8B, CXCL3, UBL5, NPAT, MACROD1, PDCD2, RNF43, CCDC43, RTF2, IFT54, FAM24B-CUZD1, UTP4, LOC731275, MIR4324,
TMEM255B, PABIR1, NDST1, ZNF785, SLC7A7, SNORD36A, GARIN5A, GXYLT1, MIR4783, GLIPR1L2, BCAR3, C22orf23, REV1, FADS6, C1QL1, ZNF783, SPCS2, PPP1R14B, MCM3, PGC, LOC257358, ZNF77, EIF3F, CDK11B, PLS1,
CCDC184, COQ9, EFCC1, LOC100506025, AIFM2, NRTN, MANEAL, TBCE, BBS4, C18orf32, GABRA5, SEC14L5, ANXA2P2, CAPS2, P2RX7, TSEN34, EMC7, GPD1, HSPBP1, SSR2, TLR5, CIMAP3, TLNRD1, NFAT5, ACAD11,
CLEC3B, HYKK, ZNG1E, INTU, HSD11B2, PCDHGA9, ZNF300, MPDU1, HADHB, PARD3, DHRS1, SLC35A2, BAIAP2L1, PRC1, MIOS, CD40LG, SVOP, LGALS3BP, SIK1, KANK1, USP15, OSBPL10, LOC100271836, DSCC1, VCF1,
APOBEC3B, PIP5K1B, CLDN17, ASCC3, GLTP, BCKDHB, OR2L13, LOC100130275, RAD54L, ZNF808, MCTS2, LOC284023, NOP14-AS1, RCCD1, VTI1A, TGFBR2, NADSYN1, LILRA2, MYO6, RAD23B, COPG2, SCN10A, CC2D1A, MYO9B, ZSCAN30,
UQCC3, SKA3, LGALS12, FBXO48, SMPD1, LOC100289561, LSP1, PLEKHH2, BATF2, ZDHHC4, GPALPP1, ABI2, TXNDC2, CFAP97D1, TMEM100, ADRA1A, BATF3, SOX4, CACTIN-AS1, TMEM140, IKZF5, DYRK1A, HDC, B4GALNT4, FMC1,
TECPR2, RELN, NFKBIA, CSAG1, NARS1, ACTR10, UBE2D3, LRRC32, CERS5, EPB42, PCMTD1, DRAM2, RPL34, PSMD7, TWNK, SCO1, PTPDC1, PSMC6, PUM3, LOC100271832, MYO9A, DHTKD1, PSMD13, MAML3, KCTD12,
ETHE1, EIF3D, LOC338758, MIR1282, MEAK7, VAMP1, DCTPP1, TUBAL3, RECQL, PEX16, TMEM64, SPP1, DDX5, CCNYL1, TLL2, PMS2, CACTIN, APEX2, NGRN, HS2ST1, RBMX2, CENPO, QTRT2, ZNF846, ZNF844,
CCDC167, RRN3, BIN3, GATC, MIMS1, SNX14, LINC01194, PAAF1, BBS2, MIR632, CBR1, SLC25A44, TARS2, ARPC1A, HBP1, CDK7, ABHD1, RASSF6, CCDC9B, ARL16, MRPS18A, ZNF284, BBS10, CDK8, PALM3,
NCSTN, METTL25, PAGE5, TMEM267, GFPT1, RIGI, SLC7A5P2, MRM3, RAB12, GGH, CSNK2A1, H2AC8, WBP11, BBIP1, PIN4, ASF1B, ZBTB25, NPPB, UBE2D4, C3orf38, ARFGAP2, LAMC1, AMIGO2, MXD1, CEBPZ,
NAE1, ACTL6B, DDX51, MAP2K5, ACAT2, KANSL2, SEC22A, MTCH1, ZCCHC17, WASH2P, FAU, TMEM208, OR5C1, CSPG4, NDUFAF7, GPX5, MSANTD4, DENR, GBGT1, CFAP61, BCO2, STARD10, GP6, ZNF22, GAB3,
TUFM, MIRLET7BHG, AFTPH, USP28, LONRF3, IFT56, AAR2, MCHR1, LOC100506233, SHISA5, GALNS, PCYT1A, AQP10, OAZ3, NPHP1, LCOR, ZBTB26, FGF10, CCDC39, SH2D1B, COX11, VTI1B, C6orf52, PIGY, EMG1,
OFD1, RCE1, UBR1, FLYWCH2, CRYBB1, THNSL1, LOC729852, APC, SFT2D1, TIMM44, JMJD6, ZNF3, DMAC2L, C1orf21, ZCCHC14, DPH3, EEF1A1, ZNF620, DROSHA, PTCH2, RASSF7, SAMSN1, ETV2, TAF12, ZBTB7A,
LHX6, HYPK, PADI6, ATL3, MIR598, RTN4IP1, KHDC4, DZANK1, KIAA1586, LCMT1, RARS2, IQGAP2, ATP6V1G2, DISC1, FGD6, LINC01433, ZNF45, SLC12A9, ABHD8, C4orf33, GMDS, SNAR-G2, TMCO4, INO80D, SF3B2,
STAU2, CYB5D2, CFAP45, ANKHD1, AIDA, MSH3, LRRC37BP1, KAT7, SPAG8, FBXW9, MRE11, COPB2, SNF8, RAD51AP1, JPX, CCT6A2P, MIR144, TUBBP5, GGACT, POLR1C, TSG101, CAMTA1, SLC4A1, LOC284648, GPS2,
FCRLA, MOSPD2, LRRC27, CAPNS2, HADHA, TMEM263, UBASH3A, PEX11B, ARHGEF26-AS1, HTT, ZNF24, IREB2, CLRN1-AS1, SPAG5, THAP6, ATG2B, METTL13, CEP126, TAF15, MAST2, GFER, ARL2-SNX15, HDAC5, LOC100134368, SLC16A13,
SLC10A7, IGF2BP1, COA7, WIPI1, ZNF346, METTL2A, MRPS31, PDGFA, WAS, RAPGEF3, NCAPH2, PTBP2, PATL1, RPS13, OXSR1, ADAM17, DDX10, LTBP1, LOC400604, LOC100507178, SLC25A34, GHSR, CHKA, CCDC124, WDR3,
ABTB2, TAF3, S100Z, NHLRC2, BRME1, MID1IP1, RNU11, E2F6, RSL1D1, KDELR3, ZBED5, SRPK2, CHCHD6, TUB, TIMM29, MYO5B, SH2B2, ACSL3, SPAG17, APEX1, LOC100505894, BTAF1, DAP3, MORN2, LRRIQ3,
FKTN, CPQ, CDK11A, PLEKHA6, KIFAP3, IP6K1, ADD3, EXOSC9, ZDHHC24, TPR, ADAMTS4, PDCL3, STRADB, ICAM1, IWS1, WSCD2, FAM90A1, ZNF843, GHRL, LRRC8B, ATP6V1C1, GSTM4, PRORP, BCKDK, PFAS,
OSBP, SAP30L, GDAP2, NOP10, AGO2, LOC100294362, LOC653653, ERICH6, NQO1, PEX26, ATP5PO, CAMSAP1, TM2D1, CASK, SEPTIN1, ITGAX, TM4SF19-DYNLT2B, B9D1, OAS2, MBD1, EXOSC7, STT3A, LOC387723, ABHD11, TMEM68,
ARL5B, EVX2, TUBGCP4, DSC2, NSMCE2, ZNF451, CFAP221, YWHAE, FBF1, IQCN, LOC728175, GDI2, TMEM150A, COX4I1, SLC39A6, HNRNPA2B1, LOC100505978, PES1, PITHD1, ANKRA2, SLC23A2, TMEM230, SP8, ALG8, TMTC3,
RNASEH2A, IRAG2, SLC5A6, URB1-DT, CSNK1E, PBX3, GRAMD1C, MDS2, MVP, AKAP9, FER1L6-AS1, NDUFAF8, SHQ1, GPR22, KCNQ1OT1, TACC3, PMS2P4, RNASEH1-DT, TPGS2, HSPA5, NDUFAF4, MIR2278, RELB, ECE1, CHERP,
LOC92249, OR10H3, P4HA2, ZKSCAN8, MIR23AHG, SLC9A6, ZNF571, MAP2K3, MTG2, CERK, HEATR1, MCM8, PRMT7, CCDC110, PCBD2, CTCFL, ZNF613, OSGEP, CTNNBIP1, EPHX2, KIAA0930, ZNHIT1, C11orf91, LOC100286938, TBC1D8,
ACLY, MFAP1, ZNF23, EEPD1, CHCHD2, ARHGAP33, PFKM, LTBR, ACHE, ADCYAP1, ATAD1, GOLM2, TMEM167B, METTL16, DUS4L, TMEM248, DYNC1I1, TCEA1, ANKRD40CL, ARHGAP31, LOC100130950, OIP5, TMEM141, IFT81, CHCHD1,
ZNF830, NUDT9, CMC2, BROX, FBXO32, OR51E1, ZFAT, MRPL49, N4BP2L2, SENP1, DCK, ARFIP1, FN3K, HELB, GNPTAB, URB1, ELOVL3, BBS9, SDHC, OPTN, FBXO17, TYK2, ANXA9, PPP1R2, TRIM13,
MRM1, BTF3, KIF9, TMEM167A, STK39, WASHC2A, KIAA0513, IFT38, ACBD6, NKIRAS2, PRSS54, C11orf58, FIG4, CHIC1, CFAP58, MAP3K7CL, THRAP3, NAA38, ATP2C1, COPE, CYP26A1, POLA1, CDK19, MIR1203, TLE2,
PLA2G7, DDX41, CIAPIN1, ADH1A, NIPSNAP3B, RTTN, CPSF3, PTOV1, STARD8, RITA1, SDF2, DIAPH3, ARHGAP24, CWC25, MLF1, LOC401052, LINC00102, NFRKB, PPP2R1B, CCNE1, MXD3, OLFML2B, GABARAP, VPS18, ZNF815P,
SLIRP, ATN1, PDSS2, GABPB1-IT1, FAM24B, YAE1, SLC30A3, LSR, CLP1, PADI2, COG1, GTF2F2, USP21, ZNF426, ARMCX6, QPCTL, SPINK7, GBA1, NDUFA9, TXNRD1, SHISAL2B, SDS, APBB1, CCRL2, C9orf72,
GPX2, PPP2R3B, EFCAB13, SNX25, RELA, KRTAP6-1, LINC01548, TMX2, EMSY, TTC8, PSME3, EEIG2, CENPH, ARHGAP27, MED4, LOC284440, TPST1, ZNF121, CDC42SE2, RASL11B, ZFYVE16, EIF2S3, ASAP3, LOC100287944, SCRN3,
MRPS14, VPS26A, MYZAP, SNORD114-3, ANO5, CPNE7, SAP30BP, ANKHD1-EIF4EBP3, TPI1P2, ZNF440, FOXN4, ARMC7, GUSB, ZMPSTE24, RAB3D, FOXA3, CTNS, STRN, MRPS7, DHFR2, MMP26, GALK2, DEFB133, SCYL2, RANBP2,
MRPL43, ITSN1, MRPS26, PPCS, FAM86FP, ZNF248, AMN1, GFM2, NEK1, MPV17L2, COX8A, LOC100129845, HOXB3, PABIR2, RBM34, MAN1B1, ADORA3, RPL39, L3MBTL3, NUCLEOLIN, H2BC4, PRKRIP1, TRAPPC2, CYB561D1, IRF2,
EXOC5, FGFR4, CCDC134, NSA2, HABP4, LRP10, LOC339807, MED28, ASRGL1, ZNF321P, NOSIP, FCF1, SFRP4, GTF3C5, WDPCP, C4orf36, HACL1, IFT88, ZNF564, HINFP, KIAA0825, TLE6, WDR5B, RGS5, SNHG7,
EZH2, FXYD4, ZBTB20, LHX2, STXBP2, VWA5A, TEFM, KCTD10, PSMD11, AQP8, TIGAR, FRS2, LTAP1, COMMD1, MYO1C, LAMTOR4, OGFOD1, ABCA8, ERAL1, CA8, NCAPG2, OSBPL5, DESI1, C11orf52, HGS,
GXYLT2, LYSMD3, TRIM36, JRK, INHBC, CIBAR1, CHN1, FMNL3, DDX12P, DBI, SCAP, RAD17, MTMR4, UTS2, PWP1, POMK, C3AR1, TMEM86A, LOC375190, LIN7C, COBL, NUDT6, UBXN8, FAM168A, SLC66A3,
ZBED8L, PLOD1, PKD1L2, ZDHHC17, SNCB, LOC643037, ARHGAP12, PIGA, DNAJC24, GANC, KCNMB4, LOC100133123, ZNG1C, PSMC1, AMZ2P1, SAXO2, TBC1D10C, SMIM19, LOC285441, SLC25A19, UNC50, POLRMT, NATD1, ATXN1, PSMD3,
ZNF20, CHTOP, MATN2, AP3S1, EOGT, SP140L, POLE2, GPRC5B, PRDX6, POM121, RNASEH1, ZSWIM5, MDM2, LAMP3, LOC440356, ZNF221, VPS53, TUSC2, GYPE, FFAR4, MIR1227, IFT52, CCS, HSD17B7P2, SMYD4,
MGAT1, KIF24, DCBLD1, PIGX, CCDC138, FAM227B, ZNF223, RASA1, MIR449C, PRPF8, CSTF2, ZWINT, PRORSD1P, MYL6B, AGAP2, ZNF101, NDUFA13, RPL22L1, EIF2A, CDH15, POLR2C, MCRS1, PGAP1, ZNF460, LOC731779,
SWT1, KIAA0319, RFK, MS4A3, DDX50, DDX53, CCDC169-SOHLH2, SLC35B3, GGTA1P, KLK13, FZD1, GTF2F1, MRPL39, NCOA3, TP53BP1, SMARCD1, SLC2A4, TMEM179, LOC100130386, PPP1R3D, POP4, LINC00028, CRELD1, ZNF546, ELMO2,
NUP155, PHAF1, DOK1, ZNF207, DUSP18, DPH7, LOC100128338, EIF4H, UQCRQ, ANKRD13A, NVL, QRSL1, CCDC169, TEDC2, FOXRED2, FBXO3, CDK5RAP1, NFKBIL1, SELPLG, PLA2G3, MTRF1L, RPL26, C19orf44, NINJ2, STXBP4,
LDLRAD4, TBC1D7, MSS51, RUSF1, FCMR, LINC00251, SFRP5, UROS, ATG2A, ZNF324, ENO3, WDR62, UTP14A, RPP38-DT, ZRSR2, ZNF512B, E2F7, USP31, RFC4, GNB5, HCLS1, NOL3, LOC257396, RMRP, RCHY1,
USP12, WAPL, ZFP37, TCF12, DNM3, TRMT6, ZC3H10, PLEKHA1, RNF25, SACK1H, HSPH1, ARSA, SCGB1A1, GDF5, ZNF354A, DIPK1A, MICAL1, AKAP11, ABHD13, H2AC16, PLSCR3, ELP3, UBLCP1, IQSEC3, OGG1,
SLC25A11, MCIDAS, SYPL2, CC2D1B, GPR176, DNAJB9, CTDP1, GIMAP4, NCKAP1L, XPO7, ADPRS, FA2H, HYMAI, SLIRP-OT1, GTF2H5, CDA, LY6S-AS1, ITFG1, FBXL17, EFNA4, CIMIP6, TEX261, MIR4729, MED18, MMS22L,
ZNF641, RASA2, LOC100287042, SELENOP, SLC7A6OS, ANKRD63, ARK2N, TUBGCP3, DELE1, TBR1, ETFRF1, MEIOB, PTPN18, TMED8, HMGXB4, PLD1, ZNF32, LOC386758, DISP3, COIL, RPL29, ASB13, GRIK1, CASKIN1, LHFPL5,
PMFBP1, KLF7, EMC1, WDR6, TAPBPL, ATP1B2, SOX5, AKNAD1, ITPR2, MIR19B2, POLR2J, MIR4278, STX18, LIG4, INO80, ANAPC1, ZNF655, ANKRD62P1-PARP4P3, EPS15, HNRNPH2, EPPK1, IPMK, ADAMTS3, SASS6, CD99L2,
NDUFB8, ZNF484, IDH3B, RAB27A, FAM76A, ALKBH3, FBXL6, RTN4RL1, C1GALT1, SMPD3, NIPAL1, TMEFF1, NOP9, ZNF205-AS1, BUB1, RPL30, RNF103-CHMP3, MTFR1L, CTBS, ACAA2, GMFG, GLYCTK, RAB40B, CD274, ACOXL,
THAP8, CREG1, SPART-AS1, UBE2Q1, SUPT5H, ARL2, LRIG2, ATP11A, MAP3K7, R3HDM4, MAP2K4, TCN2, DCAF15, TMEM161B, MRTO4, KIF18B, CRK, OR13G1, TMEM14A, FOXN2, LPIN1, XRCC3, MRPL11, PARL, DSG2,
SLC36A4, SHLD1, HTR7P1, SLC16A4, IPPK, KLHL41, MIR4417, HDAC10, FLJ41941, TRIM33, AREL1, RPSA, ZNF326, LOC643542, IRF3, FAM216A, MRPL33, LOC100133612, NCK1, ANKRD24, HPSE, SPATA13, KRT18, CRYAB, BIRC3,
ZNF704, EPHA3, TNPO3, ACP2, ATOX1, RAX2, KLHDC8A, LOC100507410, MAD2L1, KRTAP10-5, CWC15, ADIPOR2, AP3M1, TEN1, HEATR5A, EDEM3, PLAUR, HARBI1, RBM18, PITPNB, RTF1, IL20RA, WRAP53, RSRC2, ENDOV,
UGT3A1, MCPH1, LOC100287718, RILPL2, ANAPC13, MCEE, TMEM41B, ABHD17B, DEF8, TMEM126A, METTL21A, ING3, NSMCE1, SENP2, EBLN3P, WDR77, VEPH1, TLCD2, TMEM87B, FAM111A, VCAN, HYAL3, TSPO2, THYN1, GOT1L1
